# increased response to stress-induced hyperthermia

Organism: Rattus norvegicus
Source: Rat Genome Database, Mammalian Phenotype annotations

greater increase or faster than expected increase in core body termperature in response to stress or anticipatory anxiety

Genes whose perturbation gives this phenotype (1):
- Slc6a4 (solute carrier family 6 member 4): PMID:18581099

Identifier: MP:0010166
Synonyms: increased SIH response
Parent terms: is a abnormal response to stress-induced hyperthermia
